GO0007595 lactation
Homo sapiens, miEAA, miRWalk GO mature

microRNAs (121):
- hsa-let-7a-5p
- hsa-let-7b
- hsa-let-7b-5p
- hsa-let-7f-5p
- hsa-miR-1-3p
- hsa-miR-101-3p
- hsa-miR-103a-3p
- hsa-miR-106a-5p
- hsa-miR-106b-3p
- hsa-miR-106b-5p
- hsa-miR-107
- hsa-miR-10a-5p
- hsa-miR-122-5p
- hsa-miR-1226-3p
- hsa-miR-1229-3p
- hsa-miR-124-3p
- hsa-miR-125a-5p
- hsa-miR-125b-5p
- hsa-miR-126-3p
- hsa-miR-1260b
- hsa-miR-1303
- hsa-miR-130a-3p
- hsa-miR-133a-3p
- hsa-miR-133b
- hsa-miR-134-5p
- hsa-miR-138-5p
- hsa-miR-140-5p
- hsa-miR-143-3p
- hsa-miR-145-5p
- hsa-miR-146a-5p
- hsa-miR-147a
- hsa-miR-149-5p
- hsa-miR-150-5p
- hsa-miR-155-5p
- hsa-miR-15a-5p
- hsa-miR-15b-5p
- hsa-miR-16-1-3p
- hsa-miR-16-5p
- hsa-miR-17-5p
- hsa-miR-181a-5p
- hsa-miR-182-5p
- hsa-miR-183-5p
- hsa-miR-18a-5p
- hsa-miR-192-5p
- hsa-miR-193b-3p
- hsa-miR-195-5p
- hsa-miR-196a-5p
- hsa-miR-199a-3p
- hsa-miR-199a-5p
- hsa-miR-199b-5p
- hsa-miR-19a-3p
- hsa-miR-19b-1-5p
- hsa-miR-200b-3p
- hsa-miR-200c-3p
- hsa-miR-203a-3p
- hsa-miR-205-5p
- hsa-miR-206
- hsa-miR-20a-5p
- hsa-miR-20b-5p
- hsa-miR-21-5p
- hsa-miR-215-5p
- hsa-miR-222-3p
- hsa-miR-223-3p
- hsa-miR-23b-3p
- hsa-miR-26a-5p
- hsa-miR-26b-5p
- hsa-miR-27a-3p
- hsa-miR-27b-3p
- hsa-miR-296-5p
- hsa-miR-29b-3p
- hsa-miR-29c-3p
- hsa-miR-302a-3p
- hsa-miR-302c-3p
- hsa-miR-302d-3p
- hsa-miR-30a-5p
- hsa-miR-30b-5p
- hsa-miR-30c-5p
- hsa-miR-31-5p
- hsa-miR-32-5p
- hsa-miR-320a-3p
- hsa-miR-324-3p
- hsa-miR-330-3p
- hsa-miR-331-3p
- hsa-miR-335-5p
- hsa-miR-338-3p
- hsa-miR-33a-5p
- hsa-miR-340-5p
- hsa-miR-34a-5p
- hsa-miR-34b-3p
- hsa-miR-34b-5p
- hsa-miR-34c-5p
- hsa-miR-361-5p
- hsa-miR-365a-3p
- hsa-miR-372-3p
- hsa-miR-373-3p
- hsa-miR-374b-5p
- hsa-miR-375-3p
- hsa-miR-378a-3p
- hsa-miR-383-5p
- hsa-miR-423-5p
- hsa-miR-424-5p
- hsa-miR-425-5p
- hsa-miR-449a
- hsa-miR-449b-5p
- hsa-miR-484
- hsa-miR-503-5p
- hsa-miR-504-5p
- hsa-miR-519c-3p
- hsa-miR-520b-3p
- hsa-miR-520g-3p
- hsa-miR-520h
- hsa-miR-562
- hsa-miR-615-3p
- hsa-miR-616-5p
- hsa-miR-7-5p
- hsa-miR-9-5p
- hsa-miR-92a-3p
- hsa-miR-93-3p
- hsa-miR-93-5p
- hsa-miR-96-5p
- hsa-miR-98-5p
